U4 snRNP
Macaca mulatta, Gene Ontology annotations

A ribonucleoprotein complex that contains small nuclear RNA U4, a heptameric ring of Sm proteins, as well as several proteins that are unique to the U4 snRNP, most of which remain associated with the U4 snRNA both while the U4 snRNP is free or assembled into the U4/U6 snRNP or into a series of spliceosomal complexes.

Identifier: GO:0005687
Synonyms: snRNP U4
Parent terms: is a spliceosomal snRNP complex
Aspect: cellular component
Evidence codes: IBA biological aspect of ancestor; IEA electronic annotation

Genes annotated directly (7):
- DDX39B (DExD-box helicase 39B): part of, IEA
- PRPF31 (pre-mRNA processing factor 31): part of, IEA
- SNRPB (small nuclear ribonucleoprotein polypeptides B and B1): part of, IBA; IEA
- SNRPD1 (small nuclear ribonucleoprotein D1 polypeptide): part of, IEA; IBA
- SNRPD2 (small nuclear ribonucleoprotein D2 polypeptide): part of, IEA
- SNRPE (small nuclear ribonucleoprotein polypeptide E): part of, IBA; IEA
- SNRPG (small nuclear ribonucleoprotein polypeptide G): part of, IBA; IEA

Genes annotated directly: part of, IBA (4):
- SNRPN (small nuclear ribonucleoprotein polypeptide N)
- A0A5F7ZYR7
- A0A5F8ABQ2
- SNRPD3 (small nuclear ribonucleoprotein D3 polypeptide)
